# GO0032026 response to magnesium ion

Organism: Mus musculus
Source: miEAA, miRWalk GO mature

microRNAs (7):
mmu-miR-24-3p mmu-miR-181a-5p mmu-miR-124-3p mmu-miR-149-5p mmu-miR-425-5p mmu-miR-17-5p mmu-let-7b-5p
